diaminopimelate decarboxylase activity
Pseudomonas aeruginosa PAO1, Gene Ontology annotations

Catalysis of the reaction: meso-2,6-diaminopimelate + H+ = L-lysine + CO2.

Identifier: GO:0008836
Parent terms: is a carboxy-lyase activity
Aspect: molecular function
Evidence codes: IBA biological aspect of ancestor; IEA electronic annotation; IMP mutant phenotype

Genes annotated directly (1):
- lysA (diaminopimelate decarboxylase): enables, IMP PMID:3018430; IEA; IBA
